Hereditary motor and sensory neuropathy, types I-IV
Homo sapiens, Enrichr library DisGeNET

Set type: genes associated with a disease
Resource: https://www.disgenet.org

Genes (17):
COX6A1, EGR2, FGD4, FIG4, GARS1, GDAP1, GJB1, KIF1B, LMNA, LRSAM1, MPZ, MTMR2, NDRG1, NEFL, PMP22, SBF2, SH3TC2
